microRNA: mmu-miR-376c-5p
Species: Mus musculus
Database: DIANA-TarBase v9

Targets supported by HITS-CLIP (1):
Met
